Relations of Homo sapiens KCNG4 in curated interaction databases, through Pathway Commons

KCNG4 interacts with ATF6 (BioGRID) [PMID 33961781]; AXL (BioGRID) [PMID 33961781]; CA1 (BioGRID) [PMID 33961781]; CST1 (IntAct/BioGRID) [PMID 26186194, 28514442]; CST2 (IntAct/BioGRID) [PMID 26186194, 28514442]; CST4 (IntAct/BioGRID) [PMID 26186194, 28514442]; DCAKD (BioGRID) [PMID 33961781]; KCNB1 (BioGRID/HPRD) [PMID 12060745, 19074135, 26242757]; KCNB2 (BioGRID) [PMID 19074135, 33961781]; KCNE5 (BioGRID) [PMID 26242757]; KCNF1 (HPRD) [PMID 12060745]; PDZD8 (BioGRID) [PMID 33961781]; PPP1R15B (BioGRID) [PMID 33961781]; RNF123 (BioGRID) [PMID 29676528]; SREBF1 (BioGRID) [PMID 33961781]; SREBF2 (BioGRID) [PMID 33961781]; TMEM201 (BioGRID) [PMID 33961781].